NFKB2 (nuclear factor kappa B subunit 2) (part 3 of 3)
Homo sapiens, TFLink, small- and large-scale evidence

Targets, continued:
RASSF9, RB1, RB1CC1, RBAK, RBAK-RBAKDN, RBBP4, RBBP5, RBBP6, RBBP7, RBBP8, RBBP9, RBCK1, RBFA, RBFOX2, RBIS, RBKS, RBL1, RBL2, RBM10, RBM12B, RBM14, RBM15, RBM15B, RBM17, RBM18,
RBM19, RBM22, RBM23, RBM25, RBM26, RBM27, RBM28, RBM3, RBM33, RBM34, RBM38, RBM39, RBM4, RBM41, RBM42, RBM45, RBM47, RBM4B, RBM6, RBM7, RBM8A, RBMS2, RBMX2, RBPJ, RBPMS2,
RBX1, RC3H1, RC3H2, RCAN1, RCAN3, RCBTB2, RCC1, RCC1L, RCC2, RCCD1, RCE1, RCHY1, RCL1, RCN1, RCOR1, RCOR2, RCOR3, RCSD1, RDH10, RDH11, RDH14, RDH16, RDM1, RDX, RECK,
RECQL, RECQL4, RECQL5, REEP3, REEP5, REEP6, REL, RELA, RELB, RELCH, RELL1, RELL2, RELT, REPIN1, REPS1, RERE, RERG, RESF1, REST, RETNLB, RETREG2, RETREG3, RETSAT, REV1, REV3L,
REX1BD, REXO1, REXO2, REXO4, REXO5, RFC1, RFC2, RFC3, RFC4, RFESD, RFFL, RFK, RFLNA, RFNG, RFPL2, RFT1, RFTN1, RFWD3, RFX2, RFX3, RFX4, RFX5, RFX7, RFXANK, RFXAP,
RGL1, RGL2, RGP1, RGS1, RGS10, RGS12, RGS14, RGS19, RGS2, RGS20, RGS3, RGS5, RGS6, RGS8, RGS9, RGS9BP, RHBDD1, RHBDD2, RHBDD3, RHBDF2, RHBDL3, RHBG, RHCE, RHEBL1, RHEX,
RHNO1, RHOB, RHOBTB2, RHOBTB3, RHOC, RHOF, RHOG, RHOH, RHOQ, RHOT2, RHPN1, RIBC1, RIC1, RIC8A, RIC8B, RICTOR, RIGI, RILP, RILPL1, RILPL2, RIMKLA, RIMKLB, RIMOC1, RIMS1, RIMS2,
RIMS3, RIN3, RING1, RINL, RINT1, RIOK1, RIOK2, RIOK3, RIOX2, RIPK1, RIPK2, RIPOR1, RIPOR2, RIT1, RITA1, RLF, RLIM, RMDN1, RMDN3, RMI1, RMI2, RMND1, RMND5B, RMP64, RNASE11,
RNASE6, RNASEH1, RNASEH2B, RNASEH2C, RNASEK, RNASEK-C17orf49, RNASET2, RND1, RND2, RND3, RNF10, RNF103, RNF11, RNF111, RNF113A, RNF114, RNF115, RNF121, RNF122, RNF123, RNF125, RNF126, RNF13, RNF135, RNF138,
RNF14, RNF141, RNF144A, RNF144B, RNF145, RNF146, RNF149, RNF151, RNF166, RNF167, RNF168, RNF170, RNF181, RNF185, RNF187, RNF19A, RNF19B, RNF2, RNF207, RNF208, RNF212, RNF213, RNF214, RNF215, RNF227,
RNF24, RNF25, RNF26, RNF31, RNF32, RNF34, RNF38, RNF39, RNF4, RNF40, RNF41, RNF43, RNF44, RNF5, RNF6, RNF7, RNF8, RNFT2, RNGTT, RNH1, RNMT, RNPC3, RNPEP, RNPS1, RO60,
ROBO1, ROBO3, ROCK1, ROCK2, ROGDI, ROM1, ROMO1, ROR1, RORA, RORB, RP1, RP9, RPA1, RPA2, RPA3, RPAIN, RPAP2, RPAP3, RPF1, RPF2, RPGR, RPGRIP1, RPGRIP1L, RPH3AL, RPIA,
RPL10, RPL11, RPL13, RPL13A, RPL14, RPL15, RPL18, RPL18A, RPL19, RPL21, RPL22, RPL22L1, RPL23, RPL23A, RPL24, RPL26L1, RPL27, RPL27A, RPL28, RPL29, RPL3, RPL31, RPL32, RPL34, RPL35,
RPL36, RPL36A, RPL36A-HNRNPH2, RPL36AL, RPL37, RPL37A, RPL38, RPL39, RPL39L, RPL4, RPL41, RPL6, RPL7, RPL7A, RPL7L1, RPL8, RPL9, RPLP0, RPLP2, RPN1, RPN2, RPP14, RPP21, RPP25L, RPP30,
RPP38, RPP40, RPRD1B, RPRD2, RPRM, RPS10, RPS10-NUDT3, RPS11, RPS12, RPS13, RPS14, RPS15, RPS15A, RPS16, RPS17, RPS18, RPS19, RPS2, RPS20, RPS21, RPS23, RPS24, RPS25, RPS26, RPS27,
RPS27A, RPS27L, RPS28, RPS29, RPS3, RPS3A, RPS4X, RPS5, RPS6, RPS6KA1, RPS6KA2, RPS6KA3, RPS6KA5, RPS6KB1, RPS6KB2, RPS6KC1, RPS7, RPS8, RPS9, RPSA, RPTOR, RPUSD1, RPUSD2, RPUSD3, RPUSD4,
RRAD, RRAGA, RRAGB, RRAGC, RRAS, RRAS2, RRBP1, RREB1, RRM1, RRM2, RRM2B, RRN3, RRP1, RRP12, RRP15, RRP1B, RRP7A, RRP8, RRP9, RRS1, RSAD1, RSBN1, RSBN1L, RSF1, RSKR,
RSL1D1, RSL24D1, RSPH1, RSPH14, RSPH3, RSPO2, RSPRY1, RSRC1, RSRC2, RSRP1, RSU1, RTBDN, RTCA, RTCB, RTEL1, RTEL1-TNFRSF6B, RTF2, RTL10, RTN3, RTN4, RTN4IP1, RTN4RL1, RTN4RL2, RTP4, RTRAF,
RTTN, RUBCN, RUBCNL, RUFY1, RUFY2, RUFY3, RUMY1, RUMY2, RUNDC1, RUNDC3A, RUNDC3B, RUNX1, RUNX3, RUSC1, RUSF1, RUVBL1, RWDD1, RWDD2A, RWDD3, RXFP4, RXRA, RXYLT1, RYBP, RYK, RYR2,
S100A10, S100A2, S100PBP, S100Z, S1PR1, S1PR2, SAAL1, SACK1C, SACK1D, SACK1E, SACK1G, SACK1H, SACM1L, SACS, SAE1, SAFB, SAFB2, SAMD10, SAMD11, SAMD12, SAMD14, SAMD3, SAMD4A, SAMD4B, SAMD8,
SAMD9, SAMHD1, SAMM50, SAMSN1, SAMTOR, SANBR, SAP130, SAP30, SAP30BP, SAPCD2, SAR1A, SAR1B, SARAF, SARM1, SARNP, SARS1, SARS2, SART1, SART3, SAT1, SAT2, SATB1, SATB2, SAV1, SAXO2,
SAXO4, SAYSD1, SBDS, SBK1, SBNO1, SBNO2, SBSPON, SC5D, SCAF1, SCAF11, SCAF4, SCAF8, SCAI, SCAMP1, SCAMP2, SCAMP3, SCAMP4, SCAMP5, SCAND1, SCAND3, SCAP, SCAPER, SCARB1, SCARB2, SCARF1,
SCARF2, SCD, SCFD1, SCFD2, SCG3, SCIMP, SCLT1, SCLY, SCMH1, SCN2A, SCN3B, SCN4B, SCN8A, SCNM1, SCNN1G, SCO1, SCO2, SCOC, SCP2, SCRN2, SCRN3, SCRT1, SCTR, SCUBE3, SCYL1,
SCYL2, SCYL3, SDAD1, SDC1, SDC2, SDC3, SDC4, SDCBP, SDCCAG8, SDE2, SDF2, SDF2L1, SDF4, SDHA, SDHAF1, SDHAF2, SDHAF3, SDHAF4, SDHB, SDHC, SDHD, SDK1, SDK2, SDR39U1, SEC11A,
SEC11C, SEC13, SEC14L1, SEC16A, SEC16B, SEC22A, SEC22B, SEC22C, SEC23A, SEC23B, SEC23IP, SEC24A, SEC24C, SEC31A, SEC61A1, SEC61A2, SEC61B, SEC61G, SEC63, SECISBP2, SECISBP2L, SEH1L, SEL1L, SELENOF, SELENOH,
SELENOI, SELENOM, SELENOO, SELENOP, SELENOS, SELENOT, SELP, SEM1, SEMA3A, SEMA3B, SEMA3C, SEMA3E, SEMA4A, SEMA4B, SEMA4C, SEMA4D, SEMA4F, SEMA6A, SEMA6C, SEMA7A, SENP1, SENP2, SENP3, SENP3-EIF4A1, SENP5,
SENP7, SEPHS1, SEPTIN10, SEPTIN11, SEPTIN2, SEPTIN3, SEPTIN5, SEPTIN6, SEPTIN7, SEPTIN8, SEPTIN9, SERAC1, SERBP1, SERF2, SERGEF, SERHL2, SERINC1, SERINC3, SERINC4, SERINC5, SERP1, SERPINB10, SERPINB6, SERPINB8, SERPINH1,
SERPINI1, SERTAD1, SERTAD2, SERTAD3, SESN1, SESN2, SESN3, SET, SETBP1, SETD1B, SETD3, SETD4, SETD5, SETD9, SETDB1, SETDB2, SETMAR, SETX, SEZ6, SEZ6L2, SF1, SF3A1, SF3A2, SF3A3, SF3B1,
SF3B2, SF3B3, SF3B4, SF3B5, SFI1, SFMBT1, SFN, SFPQ, SFR1, SFSWAP, SFT2D1, SFT2D2, SFT2D3, SFTA2, SFTA3, SFTPB, SFXN1, SFXN3, SFXN4, SFXN5, SGCA, SGCE, SGCZ, SGK1, SGK3,
SGMS1, SGO1, SGO2, SGPL1, SGPP1, SGPP2, SGSH, SGSM2, SGSM3, SH2B1, SH2B2, SH2B3, SH2D2A, SH2D3A, SH2D3C, SH2D7, SH3BGR, SH3BGRL, SH3BGRL2, SH3BGRL3, SH3BP1, SH3BP2, SH3BP5, SH3BP5L, SH3GL1,
SH3GLB1, SH3GLB2, SH3KBP1, SH3PXD2B, SH3RF1, SH3RF2, SH3TC1, SHANK2, SHARPIN, SHBG, SHC1, SHC2, SHC4, SHE, SHF, SHFL, SHISA5, SHISA8, SHKBP1, SHLD2, SHLD3, SHMT2, SHOC2, SHPK, SHPRH,
SHQ1, SHROOM1, SHROOM3, SIAH1, SIAH2, SIDT1, SIGIRR, SIGLEC10, SIGLEC14, SIGLEC5, SIK3, SIKE1, SIL1, SIMC1, SIN3A, SIN3B, SINHCAF, SIPA1, SIPA1L1, SIPA1L2, SIPA1L3, SIRAL1, SIRAL2, SIRT1, SIRT2,
SIRT3, SIRT5, SIRT6, SIRT7, SIVA1, SIX4, SIX5, SKA1, SKA2, SKA3, SKAP1, SKAP2, SKI, SKIC2, SKIC3, SKIC8, SKIDA1, SKIL, SKP1, SKP2, SLA, SLAIN1, SLAIN2, SLAMF1, SLAMF8,
SLBP, SLC10A3, SLC11A2, SLC12A1, SLC12A2, SLC12A4, SLC12A5, SLC12A6, SLC12A7, SLC12A9, SLC13A4, SLC14A1, SLC15A3, SLC15A4, SLC16A1, SLC16A11, SLC16A13, SLC16A3, SLC16A6, SLC16A7, SLC16A9, SLC17A1, SLC17A6, SLC17A7, SLC17A9,
SLC18B1, SLC19A1, SLC19A2, SLC1A1, SLC1A3, SLC1A4, SLC1A5, SLC20A1, SLC20A2, SLC22A23, SLC22A4, SLC22A5, SLC23A1, SLC23A2, SLC24A1, SLC25A1, SLC25A10, SLC25A11, SLC25A12, SLC25A13, SLC25A14, SLC25A15, SLC25A16, SLC25A17, SLC25A19,
SLC25A20, SLC25A22, SLC25A23, SLC25A24, SLC25A25, SLC25A26, SLC25A27, SLC25A28, SLC25A29, SLC25A3, SLC25A30, SLC25A32, SLC25A33, SLC25A35, SLC25A36, SLC25A4, SLC25A40, SLC25A43, SLC25A44, SLC25A46, SLC25A5, SLC25A51, SLC25A6, SLC26A11, SLC26A6,
SLC26A9, SLC27A1, SLC27A4, SLC27A5, SLC29A1, SLC29A2, SLC29A3, SLC2A1, SLC2A3, SLC2A4, SLC2A4RG, SLC2A5, SLC2A6, SLC2A9, SLC30A1, SLC30A3, SLC30A5, SLC30A6, SLC30A7, SLC30A9, SLC31A1, SLC31A2, SLC33A1, SLC33A2, SLC34A1,
SLC35A1, SLC35A2, SLC35A3, SLC35A4, SLC35A5, SLC35B1, SLC35B2, SLC35B3, SLC35B4, SLC35C1, SLC35D1, SLC35D3, SLC35E1, SLC35E2A, SLC35E2B, SLC35E3, SLC35E4, SLC35F1, SLC35F2, SLC35F3, SLC35F5, SLC35F6, SLC35G1, SLC35H1, SLC36A1,
SLC36A4, SLC37A1, SLC37A2, SLC37A3, SLC38A1, SLC38A10, SLC38A12, SLC38A2, SLC38A5, SLC38A6, SLC38A7, SLC38A9, SLC39A1, SLC39A10, SLC39A11, SLC39A13, SLC39A14, SLC39A3, SLC39A6, SLC39A8, SLC39A9, SLC3A1, SLC3A2, SLC41A1, SLC41A2,
SLC41A3, SLC43A1, SLC43A2, SLC43A3, SLC44A1, SLC45A2, SLC45A4, SLC46A3, SLC48A1, SLC49A4, SLC4A1AP, SLC4A2, SLC4A4, SLC4A5, SLC4A7, SLC4A8, SLC50A1, SLC51A, SLC52A2, SLC52A3, SLC5A11, SLC5A3, SLC5A6, SLC60A2, SLC61A1,
SLC66A1, SLC66A2, SLC66A3, SLC67A1, SLC67A2, SLC68A1, SLC6A12, SLC6A14, SLC6A15, SLC6A4, SLC6A6, SLC6A8, SLC71A1, SLC71A2, SLC71A3P, SLC75A1, SLC7A1, SLC7A11, SLC7A5, SLC7A6, SLC7A6OS, SLC7A7, SLC7A8, SLC7A9, SLC8A2,
SLC8A3, SLC8B1, SLC9A1, SLC9A2, SLC9A5, SLC9A6, SLC9A7, SLC9A8, SLC9A9, SLC9B1, SLC9B2, SLC9D1, SLCO1B3, SLCO2A1, SLCO2B1, SLCO3A1, SLCO4A1, SLCO5A1, SLF1, SLF2, SLFN11, SLFN12, SLFN12L, SLFN13, SLFN14,
SLFN5, SLIRP, SLK, SLMAP, SLTM, SLU7, SLX4, SLX4IP, SLX9, SMAD1, SMAD2, SMAD3, SMAD4, SMAD5, SMAD7, SMAGP, SMAP1, SMAP2, SMARCA2, SMARCA4, SMARCA5, SMARCAD1, SMARCAL1, SMARCB1, SMARCC1,
SMARCC2, SMARCD1, SMARCD2, SMARCD3, SMARCE1, SMC1A, SMC2, SMC3, SMC4, SMC5, SMC6, SMCHD1, SMCO4, SMCR8, SMDT1, SMG1, SMG6, SMG7, SMG9, SMIM1, SMIM13, SMIM14, SMIM15, SMIM19, SMIM20,
SMIM26, SMIM29, SMIM30, SMIM35, SMIM36, SMIM38, SMIM7, SMIM8, SMKR1, SMOC1, SMPD1, SMPD2, SMPD3, SMPD4, SMPDL3A, SMPDL3B, SMTN, SMU1, SMURF2, SMYD2, SMYD3, SMYD4, SMYD5, SNAI1, SNAI3,
SNAP23, SNAP25, SNAP29, SNAP47, SNAPC1, SNAPC2, SNAPC3, SNAPC4, SNAPC5, SNAPIN, SND1, SNED1, SNF8, SNIP1, SNORC, SNPH, SNRK, SNRNP200, SNRNP25, SNRNP27, SNRNP35, SNRNP40, SNRNP48, SNRNP70, SNRPA,
SNRPA1, SNRPB, SNRPC, SNRPD1, SNRPD2, SNRPD3, SNRPE, SNRPF, SNRPG, SNTB2, SNU13, SNUPN, SNW1, SNX1, SNX10, SNX11, SNX12, SNX13, SNX14, SNX16, SNX17, SNX18, SNX19, SNX2, SNX20,
SNX24, SNX25, SNX27, SNX29, SNX3, SNX30, SNX32, SNX33, SNX5, SNX6, SNX8, SOBP, SOCS1, SOCS2, SOCS3, SOCS4, SOCS5, SOCS6, SOCS7, SOD1, SOD2, SOHLH2, SON, SORBS2, SORBS3,
SORD, SORL1, SORT1, SOS1, SOS2, SOWAHC, SOX12, SOX5, SOX6, SOX7, SP1, SP100, SP110, SP140, SP140L, SP2, SP3, SP4, SP7, SPACA5, SPACA6, SPACA7, SPACA9, SPAG1, SPAG16,
SPAG4, SPAG5, SPAG7, SPAG9, SPARCL1, SPART, SPATA1, SPATA13, SPATA17, SPATA2, SPATA20, SPATA24, SPATA2L, SPATA32, SPATA33, SPATA4, SPATA6L, SPATA7, SPATC1, SPATS2, SPC24, SPC25, SPCS1, SPCS3, SPDYA,
SPECC1, SPECC1L, SPEF1, SPEF2, SPEG, SPEN, SPESP1, SPG11, SPG21, SPG7, SPHK1, SPHK2, SPI1, SPIB, SPICE1, SPIDR, SPIN1, SPIN2B, SPIN3, SPIN4, SPINDOC, SPINK2, SPINT2, SPIRE1, SPMAP2,
SPMIP4, SPN, SPNS1, SPNS2, SPOCD1, SPOCK3, SPON2, SPOP, SPOPL, SPOUT1, SPPL2A, SPPL2B, SPPL3, SPR, SPRED1, SPRED2, SPRED3, SPRING, SPRTN, SPRY1, SPRY4, SPRYD4, SPRYD7, SPSB1, SPSB2,
SPSB3, SPTAN1, SPTBN1, SPTBN4, SPTLC1, SPTLC2, SPTSSA, SQLE, SQOR, SQSTM1, SRA1, SRBD1, SRC, SRCAP, SRCIN1, SRD5A1, SREBF1, SREBF2, SREK1, SREK1IP1, SRF, SRFBP1, SRGAP1, SRGAP2, SRGAP2C,
SRGAP3, SRGN, SRI, SRM, SRP14, SRP19, SRP54, SRP68, SRP9, SRPK2, SRPRA, SRPRB, SRRD, SRRM1, SRRM2, SRRM3, SRRM5, SRRT, SRSF1, SRSF10, SRSF11, SRSF2, SRSF3, SRSF4, SRSF5,
SRSF6, SRSF7, SRSF9, SS18, SS18L1, SS18L2, SSB, SSBP1, SSBP2, SSBP3, SSBP4, SSC4D, SSH1, SSH2, SSNA1, SSR1, SSR2, SSR3, SSRP1, SST, SSTR2, SSU72, SSUH2, SSX2IP, ST13,
ST20, ST3GAL1, ST3GAL2, ST3GAL5, ST6GAL1, ST6GALNAC1, ST6GALNAC2, ST6GALNAC4, ST6GALNAC6, ST7, ST7L, ST8SIA1, ST8SIA4, STAG1, STAG2, STAG3, STAM2, STAMBP, STAP2, STAR, STARD10, STARD3, STARD4, STARD5, STARD7,
STARD9, STAT1, STAT2, STAT3, STAT4, STAT5A, STAT5B, STAT6, STATH, STAU1, STAU2, STEAP1, STEAP1B, STEEP1, STIL, STIM1, STIM2, STIMATE, STIMATE-MUSTN1, STING1, STIP1, STK10, STK11, STK11IP, STK16,
STK17A, STK17B, STK24, STK25, STK26, STK3, STK32C, STK33, STK35, STK36, STK38, STK38L, STK4, STK40, STMN1, STMN3, STN1, STOML1, STOML2, STOX1, STOX2, STPG1, STPG4, STRA6, STRADA,
STRADB, STRBP, STRC, STRIP1, STRIP2, STRN, STRN3, STS, STT3A, STT3B, STUB1, STUM, STX10, STX11, STX12, STX16, STX16-NPEPL1, STX17, STX18, STX2, STX3, STX4, STX5, STX6, STX8,
STXBP1, STXBP2, STXBP3, STXBP5, STXBP5L, STXBP6, STYX, STYXL1, SUB1, SUCLA2, SUCLG1, SUCLG2, SUCO, SUDS3, SUFU, SUGCT, SUGP1, SUGP2, SUGT1, SULF2, SULT2B1, SULT6B1, SUMF2, SUMO1, SUMO2,
SUMO3, SUN1, SUN2, SUPT16H, SUPT20H, SUPT3H, SUPT4H1, SUPT5H, SUPT6H, SUPT7L, SUPV3L1, SURF1, SURF2, SUSD6, SUV39H1, SUV39H2, SUZ12, SVBP, SVIL, SVIP, SWAP70, SWSAP1, SWT1, SYAP1, SYBU,
SYCE2, SYCE3, SYCP2, SYCP2L, SYDE1, SYF2, SYK, SYMPK, SYN1, SYNCRIP, SYNE1, SYNE2, SYNGAP1, SYNGR1, SYNGR2, SYNGR3, SYNGR4, SYNJ1, SYNJ2, SYNJ2BP, SYNJ2BP-COX16, SYNPO, SYNPO2L, SYNRG, SYP,
SYPL1, SYPL2, SYS1, SYS1-DBNDD2, SYT11, SYT14, SYT17, SYT2, SYT5, SYT7, SYT8, SYTL3, SYVN1, SZRD1, TAB1, TAB2, TAB3, TACC1, TACC2, TACC3, TACO1, TACR1, TACSTD2, TADA1, TADA2B,
TAF1, TAF10, TAF11, TAF12, TAF13, TAF15, TAF1B, TAF1C, TAF1D, TAF2, TAF3, TAF4, TAF4B, TAF5, TAF5L, TAF6, TAF6L, TAF7, TAF9, TAFAZZIN, TAGAP, TAGLN2, TAGLN3, TALDO1, TAMALIN,
TANC1, TANGO2, TANK, TAOK1, TAOK3, TAP1, TAP2, TAPBP, TAPBPL, TAPT1, TARBP1, TARBP2, TARDBP, TARS1, TARS2, TARS3, TAS2R14, TAS2R40, TASL, TASOR, TASOR2, TASP1, TATDN1, TATDN2, TATDN3,
TAX1BP1, TAX1BP3, TBC1D1, TBC1D10A, TBC1D10B, TBC1D10C, TBC1D12, TBC1D13, TBC1D14, TBC1D16, TBC1D17, TBC1D19, TBC1D2, TBC1D22A, TBC1D23, TBC1D25, TBC1D2B, TBC1D31, TBC1D4, TBC1D5, TBC1D8, TBC1D9, TBC1D9B, TBCA, TBCB,
TBCC, TBCCD1, TBCD, TBCE, TBCEL, TBCK, TBKBP1, TBL1X, TBL1XR1, TBL2, TBL3, TBP, TBPL1, TBPL2, TBX21, TBX6, TBXAS1, TC2N, TCAF2C, TCAIM, TCEA1, TCEA2, TCEANC, TCEANC2, TCERG1,
TCF12, TCF19, TCF25, TCF3, TCF4, TCF7, TCF7L2, TCIRG1, TCL1A, TCOF1, TCP1, TCP11, TCP11L1, TCP11L2, TCTA, TCTN1, TCTN3, TDG, TDH, TDP1, TDRD10, TDRD3, TDRD5, TDRD7, TDRD9,
TDRKH, TEAD1, TEAD3, TEC, TECPR2, TECR, TECRL, TEDC1, TEDC2, TEF, TEFM, TEKT4, TEKT5, TELO2, TEN1, TENM3, TENT2, TENT4A, TENT4B, TENT5A, TENT5C, TEP1, TEPSIN, TERF1, TERF2,
TERF2IP, TERT, TES, TESC, TESK2, TESMIN, TESPA1, TET2, TET3, TEX10, TEX2, TEX22, TEX261, TEX264, TEX30, TEX38, TEX9, TFAM, TFAP2A, TFAP4, TFB2M, TFCP2, TFDP1, TFDP2, TFE3,
TFEB, TFEC, TFG, TFIP11, TFPT, TFR2, TFRC, TG, TGDS, TGFB1, TGFB1I1, TGFB3, TGFBR1, TGFBR2, TGFBR3, TGFBRAP1, TGIF1, TGIF2, TGIF2-RAB5IF, TGM2, TGM5, THADA, THAP1, THAP10, THAP11,
THAP12, THAP2, THAP3, THAP4, THAP5, THAP6, THAP7, THAP8, THAP9, THBS1, THBS3, THBS4, THEM4, THEM6, THEMIS2, THOC1, THOC2, THOC3, THOC5, THOC7, THRA, THRAP3, THTPA, THUMPD1, THUMPD2,
THUMPD3, THY1, THYN1, TIA1, TIAL1, TIAM1, TICAM1, TICAM2, TICRR, TIFA, TIGD1, TIGD2, TIGD3, TIGD4, TIGD5, TIGD6, TIGD7, TIGIT, TIMCC, TIMELESS, TIMM10, TIMM10B, TIMM13, TIMM17B, TIMM21,
TIMM22, TIMM23, TIMM23B, TIMM29, TIMM44, TIMM50, TIMM8A, TIMM8B, TIMM9, TIMP1, TINF2, TIPARP, TIPE1, TIPIN, TIPRL, TJAP1, TJP2, TJP3, TK1, TK2, TKT, TKTL2, TLCD1, TLCD3B, TLCD5,
TLDC2, TLE1, TLE3, TLE4, TLE5, TLE6, TLK1, TLK2, TLL2, TLN1, TLN2, TLR1, TLR5, TLR6, TM2D1, TM2D2, TM2D3, TM4SF20, TM7SF2, TM7SF3, TM9SF1, TM9SF2, TM9SF3, TM9SF4, TMA16,
TMA7, TMBIM1, TMBIM4, TMBIM6, TMC4, TMC6, TMC8, TMCC1, TMCO1, TMCO4, TMCO6, TMED1, TMED2, TMED3, TMED4, TMED5, TMED7, TMED9, TMEM101, TMEM102, TMEM105, TMEM106A, TMEM106B, TMEM106C, TMEM11,
TMEM115, TMEM116, TMEM117, TMEM120A, TMEM120B, TMEM121, TMEM123, TMEM126B, TMEM127, TMEM128, TMEM129, TMEM132A, TMEM134, TMEM135, TMEM138, TMEM141, TMEM143, TMEM147, TMEM14A, TMEM14B, TMEM14C, TMEM150A, TMEM156, TMEM158, TMEM160,
TMEM161A, TMEM161B, TMEM164, TMEM167A, TMEM168, TMEM169, TMEM170A, TMEM170B, TMEM171, TMEM175, TMEM176A, TMEM177, TMEM179B, TMEM18, TMEM181, TMEM182, TMEM183A, TMEM184B, TMEM184C, TMEM185B, TMEM187, TMEM190, TMEM198, TMEM200A, TMEM201,
TMEM203, TMEM205, TMEM208, TMEM209, TMEM214, TMEM216, TMEM217, TMEM218, TMEM219, TMEM220, TMEM221, TMEM222, TMEM223, TMEM229B, TMEM230, TMEM231, TMEM232, TMEM234, TMEM237, TMEM239, TMEM242, TMEM243, TMEM245, TMEM247, TMEM248,
TMEM25, TMEM250, TMEM252, TMEM253, TMEM254, TMEM256, TMEM256-PLSCR3, TMEM258, TMEM260, TMEM263, TMEM266, TMEM267, TMEM33, TMEM37, TMEM38A, TMEM39A, TMEM41A, TMEM41B, TMEM42, TMEM43, TMEM44, TMEM45A, TMEM50A, TMEM50B, TMEM52,
TMEM53, TMEM54, TMEM59, TMEM62, TMEM63A, TMEM63B, TMEM64, TMEM67, TMEM69, TMEM70, TMEM71, TMEM74, TMEM74B, TMEM79, TMEM80, TMEM82, TMEM87A, TMEM87B, TMEM9, TMEM91, TMEM94, TMEM95, TMEM97, TMEM9B, TMF1,
TMOD1, TMOD3, TMOD4, TMPO, TMPRSS13, TMPRSS3, TMPRSS9, TMSB10, TMSB15A, TMSB15B, TMSB4X, TMT1A, TMTC2, TMTC3, TMTC4, TMUB1, TMUB2, TMX1, TMX3, TMX4, TNF, TNFAIP1, TNFAIP2, TNFAIP3, TNFAIP8,
TNFRSF10A, TNFRSF10B, TNFRSF10C, TNFRSF10D, TNFRSF11A, TNFRSF11B, TNFRSF12A, TNFRSF13B, TNFRSF14, TNFRSF17, TNFRSF19, TNFRSF1A, TNFRSF21, TNFRSF8, TNFRSF9, TNFSF10, TNFSF13, TNFSF13B, TNFSF14, TNFSF15, TNFSF4, TNFSF9, TNIK, TNIP1, TNIP2,
TNIP3, TNK2, TNKS, TNKS2, TNNI2, TNNI3K, TNPO1, TNPO2, TNRC18, TNRC6A, TNRC6B, TNRC6C, TNS3, TNXB, TOB1, TOB2, TOGARAM1, TOLLIP, TOM1, TOM1L1, TOM1L2, TOMM20, TOMM20L, TOMM22, TOMM34,
TOMM40, TOMM40L, TOMM5, TOMM6, TOMM7, TOP1, TOP1MT, TOP2A, TOP2B, TOP3A, TOP3B, TOP6BL, TOPBP1, TOR1A, TOR1AIP1, TOR1B, TOR2A, TOR3A, TOR4A, TOX, TOX3, TOX4, TP53, TP53BP1, TP53BP2,
TP53I11, TP53I13, TP53I3, TP53INP1, TP53RK, TP53TG5, TP63, TPBG, TPCN2, TPD52, TPD52L2, TPGS1, TPGS2, TPH1, TPI1, TPM1, TPM2, TPM3, TPM4, TPMT, TPP1, TPP2, TPR, TPRA1, TPRG1,
TPRKB, TPRN, TPST1, TPT1, TPX2, TRA2A, TRA2B, TRABD, TRADD, TRAF1, TRAF2, TRAF3, TRAF3IP2, TRAF3IP3, TRAF4, TRAF5, TRAF6, TRAF7, TRAFD1, TRAIP, TRAJ11, TRAJ12, TRAJ30, TRAJ35, TRAJ47,
TRAJ48, TRAJ49, TRAJ50, TRAJ6, TRAJ7, TRAK1, TRAK2, TRAM1, TRAM2, TRANK1, TRAP1, TRAPPC1, TRAPPC10, TRAPPC11, TRAPPC13, TRAPPC2, TRAPPC2B, TRAPPC2L, TRAPPC3, TRAPPC3L, TRAPPC4, TRAPPC5, TRAPPC6A, TRAPPC6B, TRAPPC9,
TRAV25, TRAV3, TRAV41, TRAV6, TRBJ2-6, TRBJ2-7, TRBV20-1, TRDMT1, TRERF1, TREX1, TRGV1, TRGV2, TRGV3, TRGV5, TRIAP1, TRIB1, TRIB2, TRIM11, TRIM13, TRIM14, TRIM15, TRIM2, TRIM21, TRIM22, TRIM23,
TRIM24, TRIM25, TRIM26, TRIM27, TRIM28, TRIM29, TRIM31, TRIM32, TRIM33, TRIM34, TRIM37, TRIM38, TRIM39, TRIM4, TRIM41, TRIM44, TRIM45, TRIM46, TRIM5, TRIM52, TRIM65, TRIM68, TRIM69, TRIM7, TRIM8,
TRIO, TRIP10, TRIP11, TRIP12, TRIP13, TRIP4, TRIP6, TRIR, TRIT1, TRMO, TRMT1, TRMT10A, TRMT10B, TRMT10C, TRMT11, TRMT112, TRMT1L, TRMT2A, TRMT44, TRMT5, TRMT6, TRMT61A, TRMT61B, TRMU, TRNAU1AP,
TRNP1, TRNT1, TROAP, TRPC1, TRPC4AP, TRPM7, TRPM8, TRPS1, TRPT1, TRPV2, TRPV3, TRUB1, TRUB2, TSACC, TSC2, TSC22D1, TSC22D3, TSC22D4, TSEN15, TSEN34, TSEN54, TSFM, TSG101, TSGA10, TSHZ1,
TSKU, TSLIG1, TSLIG2, TSLIG3A, TSLIG3C, TSN, TSNARE1, TSNAXIP1, TSPAN10, TSPAN12, TSPAN14, TSPAN15, TSPAN17, TSPAN18, TSPAN19, TSPAN3, TSPAN31, TSPAN33, TSPAN4, TSPAN5, TSPAN8, TSPAN9, TSPOAP1, TSPYL4, TSR1,
TSR3, TSSC4, TST, TSTD1, TSTD2, TSTD3P, TTBK1, TTBK2, TTC1, TTC12, TTC13, TTC16, TTC19, TTC21B, TTC22, TTC23, TTC23L, TTC24, TTC3, TTC31, TTC32, TTC33, TTC38, TTC39A, TTC39B,
TTC39C, TTC5, TTC7A, TTC7B, TTC9, TTC9C, TTF1, TTF2, TTI1, TTI2, TTK, TTL, TTLL1, TTLL11, TTLL12, TTLL13, TTLL3, TTLL4, TTLL5, TTLL6, TTLL8, TTLL9, TTPAL, TTYH1, TTYH2,
TTYH3, TUBA1A, TUBA1B, TUBA1C, TUBA4A, TUBA4B, TUBA8, TUBB, TUBB2A, TUBB4A, TUBB4B, TUBD1, TUBG1, TUBGCP2, TUBGCP3, TUBGCP5, TUBGCP6, TUFM, TUFT1, TULP3, TULP4, TUSC2, TUT1, TUT4, TUT7,
TVP23B, TWF1, TWNK, TXK, TXLNA, TXLNB, TXLNG, TXN, TXNDC11, TXNDC12, TXNDC15, TXNDC17, TXNDC9, TXNIP, TXNL1, TXNL4A, TXNL4B, TXNRD1, TXNRD2, TYK2, TYMP, TYMS, TYRO3, TYSND1, TYW1,
TYW1B, TYW2, TYW3, U2AF1L4, U2AF2, UAP1, UAP1L1, UBA2, UBA3, UBA5, UBA52, UBA6, UBAC1, UBAC2, UBALD1, UBALD2, UBAP1, UBAP2, UBAP2L, UBB, UBC, UBE2B, UBE2C, UBE2D1, UBE2D2,
UBE2D3, UBE2D4, UBE2E1, UBE2E2, UBE2E3, UBE2F, UBE2F-SCLY, UBE2G1, UBE2G2, UBE2H, UBE2I, UBE2J1, UBE2J2, UBE2K, UBE2L3, UBE2L5, UBE2L6, UBE2M, UBE2N, UBE2O, UBE2Q1, UBE2R2, UBE2T, UBE2V1, UBE2V2,
UBE2W, UBE2Z, UBE3A, UBE3B, UBE3C, UBE3D, UBE4A, UBE4B, UBFD1, UBL4A, UBL5, UBL7, UBN1, UBN2, UBOX5, UBP1, UBQLN1, UBQLN4, UBR2, UBR3, UBR4, UBR5, UBR7, UBTD1, UBTD2,
UBTF, UBXN1, UBXN11, UBXN2A, UBXN2B, UBXN4, UBXN6, UBXN8, UCHL3, UCHL5, UCK1, UCKL1, UCP2, UEVLD, UFC1, UFD1, UFL1, UFM1, UFSP1, UGCG, UGDH, UGGT1, UGGT2, UGP2, UGT2B17,
UHRF1, UHRF2, UIMC1, ULBP2, ULBP3, ULK1, ULK2, ULK4, UMAD1, UMODL1, UMPS, UNC119, UNC13D, UNC45A, UNC45B, UNC50, UNC5B, UNC5C, UNC5CL, UNC79, UNC93B1, UNG, UNK, UNKL, UPF1,
UPF2, UPF3A, UPF3B, UPK2, UPK3A, UPK3BL1, UPP1, UPP2, UQCC1, UQCC4, UQCC5, UQCC6, UQCR10, UQCR11, UQCRB, UQCRC1, UQCRC2, UQCRH, UQCRHL, UQCRQ, URB1, URB2, URGCP, URM1, UROD,
USB1, USE1, USF1, USF2, USF3, USHBP1, USO1, USP1, USP11, USP12, USP13, USP14, USP19, USP2, USP20, USP21, USP22, USP24, USP25, USP27X, USP28, USP3, USP30, USP32, USP33,
USP34, USP35, USP36, USP37, USP39, USP4, USP40, USP45, USP46, USP47, USP48, USP49, USP5, USP51, USP53, USP54, USP6NL, USP7, USP8, USP9X, USPL1, UST, UTP11, UTP14A, UTP15,
UTP18, UTP20, UTP23, UTP25, UTP3, UTP4, UTP6, UVRAG, UVSSA, UXS1, UXT, VAC14, VAMP1, VAMP7, VAMP8, VANGL1, VANGL2, VAPA, VARS1, VARS2, VASH2, VASP, VAT1, VAV1, VAV3,
VAX1, VBP1, VCAM1, VCF1, VCF2, VCL, VCP, VCPIP1, VCPKMT, VDAC1, VDAC2, VDAC3, VDR, VEGFA, VEGFB, VEZF1, VGF, VGLL4, VHL, VIM, VIPAS39, VIRMA, VKORC1, VKORC1L1, VLDLR,
VMA12, VMA21, VMA22, VMAC, VMP1, VNN2, VNN3P, VOPP1, VPS11, VPS13A, VPS13B, VPS13C, VPS16, VPS18, VPS25, VPS26A, VPS26B, VPS26C, VPS28, VPS29, VPS33A, VPS33B, VPS35, VPS35L, VPS36,
VPS37A, VPS37B, VPS37C, VPS37D, VPS39, VPS45, VPS4A, VPS4B, VPS50, VPS51, VPS52, VPS53, VPS54, VPS72, VPS8, VPS9D1, VRK1, VRK2, VRK3, VRTN, VSIG10, VSIG10L, VSIR, VSTM5, VSX1,
VTI1A, VTN, VWA1, VWA7, VWA8, VWC2L, WAC, WAPL, WARS1, WARS2, WAS, WASF1, WASF2, WASHC2A, WASHC2C, WASHC3, WASHC4, WASHC5, WASL, WBP1, WBP2, WBP4, WDCP, WDFY1, WDFY2,
WDFY4, WDHD1, WDPCP, WDR11, WDR12, WDR13, WDR17, WDR18, WDR19, WDR20, WDR24, WDR25, WDR26, WDR27, WDR3, WDR31, WDR33, WDR35, WDR36, WDR37, WDR38, WDR4, WDR41, WDR43, WDR44,
WDR45, WDR45B, WDR48, WDR5, WDR53, WDR54, WDR55, WDR59, WDR5B, WDR6, WDR62, WDR70, WDR73, WDR74, WDR75, WDR76, WDR77, WDR81, WDR82, WDR83, WDR83OS, WDR89, WDR90, WDR91, WDSUB1,
WDTC1, WEE1, WFDC13, WFDC2, WFDC3, WFDC5, WFDC8, WFS1, WHAMM, WHR1, WHRN, WIPF1, WIPF2, WIPI1, WIPI2, WIZ, WNK1, WNT1, WNT10A, WNT10B, WNT2B, WNT5A, WNT5B, WNT9A, WRAP53,
WRAP73, WRN, WRNIP1, WSB1, WSB2, WTAP, WWC1, WWC3, WWOX, WWP1, WWTR1, XAB2, XBP1, XIAP, XKR6, XKR9, XPA, XPC, XPNPEP1, XPNPEP2, XPNPEP3, XPO1, XPO4, XPO5, XPO6,
XPO7, XPOT, XPR1, XRCC2, XRCC3, XRCC5, XRCC6, XRN1, XRN2, XTBD1, XXYLT1, XYLB, XYLT1, XYLT2, YAE1, YAF2, YARS1, YARS2, YBEY, YBX1, YBX2, YBX3, YDJC, YEATS2, YEATS4,
YES1, YIF1A, YIF1B, YIPF1, YIPF2, YIPF3, YIPF4, YIPF5, YIPF6, YJU2, YJU2B, YKT6, YLPM1, YME1L1, YOD1, YPEL2, YPEL5, YRDC, YTHDF1, YTHDF2, YTHDF3, YWHAB, YWHAE, YWHAG, YWHAH,
YWHAQ, YWHAZ, YY1, ZAR1L, ZBBX, ZBED1, ZBED11, ZBED3, ZBED4, ZBED5, ZBED6, ZBED8, ZBED8L, ZBP1, ZBTB1, ZBTB10, ZBTB11, ZBTB12, ZBTB14, ZBTB17, ZBTB18, ZBTB20, ZBTB21, ZBTB25, ZBTB26,
ZBTB32, ZBTB33, ZBTB34, ZBTB35, ZBTB37, ZBTB38, ZBTB39, ZBTB4, ZBTB40, ZBTB41, ZBTB42, ZBTB43, ZBTB44, ZBTB45, ZBTB48, ZBTB49, ZBTB5, ZBTB6, ZBTB7A, ZBTB7B, ZBTB9, ZC2HC1A, ZC2HC1C, ZC3H10, ZC3H11A,
ZC3H11D, ZC3H12A, ZC3H12C, ZC3H12D, ZC3H13, ZC3H14, ZC3H18, ZC3H3, ZC3H4, ZC3H6, ZC3H7A, ZC3H7B, ZC3H8, ZC3HAV1, ZC3HC1, ZC4H2, ZCCHC10, ZCCHC17, ZCCHC18, ZCCHC24, ZCCHC4, ZCCHC7, ZCCHC8, ZCCHC9, ZCRB1,
ZCWPW2, ZDHHC1, ZDHHC12, ZDHHC13, ZDHHC17, ZDHHC18, ZDHHC2, ZDHHC20, ZDHHC21, ZDHHC23, ZDHHC24, ZDHHC3, ZDHHC5, ZDHHC6, ZDHHC7, ZDHHC8, ZEB1, ZEB2, ZER1, ZFAND1, ZFAND2A, ZFAND2B, ZFAND3, ZFAND4, ZFAND5,
ZFAND6, ZFAT, ZFC3H1, ZFHX2, ZFP1, ZFP3, ZFP30, ZFP36, ZFP36L1, ZFP36L2, ZFP62, ZFP64, ZFP69, ZFP82, ZFP91, ZFP91-CNTF, ZFPL1, ZFPM1, ZFR, ZFTA, ZFTRAF1, ZFX, ZFYVE1, ZFYVE19, ZFYVE21,
ZFYVE26, ZFYVE27, ZFYVE28, ZFYVE9, ZG16B, ZGPAT, ZGRF1, ZHX1, ZHX1-C8orf76, ZHX2, ZHX3, ZKSCAN1, ZKSCAN2, ZKSCAN4, ZKSCAN5, ZMAT1, ZMAT2, ZMAT3, ZMAT5, ZMIZ1, ZMIZ2, ZMPSTE24, ZMYM2, ZMYM3, ZMYM4,
ZMYM5, ZMYM6, ZMYND10, ZMYND11, ZMYND12, ZMYND15, ZMYND19, ZMYND8, ZNF10, ZNF106, ZNF107, ZNF117, ZNF12, ZNF121, ZNF133, ZNF138, ZNF140, ZNF143, ZNF146, ZNF148, ZNF154, ZNF155, ZNF160, ZNF165, ZNF169,
ZNF174, ZNF175, ZNF177, ZNF18, ZNF180, ZNF181, ZNF182, ZNF184, ZNF19, ZNF195, ZNF2, ZNF20, ZNF200, ZNF202, ZNF207, ZNF211, ZNF212, ZNF213, ZNF215, ZNF217, ZNF219, ZNF221, ZNF223, ZNF224, ZNF225,
ZNF226, ZNF23, ZNF230, ZNF232, ZNF235, ZNF236, ZNF239, ZNF24, ZNF248, ZNF25, ZNF250, ZNF254, ZNF256, ZNF26, ZNF260, ZNF263, ZNF264, ZNF266, ZNF268, ZNF273, ZNF276, ZNF277, ZNF280C, ZNF280D, ZNF281,
ZNF282, ZNF286A, ZNF286B, ZNF292, ZNF3, ZNF302, ZNF304, ZNF316, ZNF318, ZNF319, ZNF32, ZNF321P, ZNF322, ZNF324, ZNF324B, ZNF326, ZNF331, ZNF333, ZNF335, ZNF337, ZNF33A, ZNF33B, ZNF34, ZNF343, ZNF345,
ZNF346, ZNF347, ZNF35, ZNF350, ZNF354A, ZNF366, ZNF367, ZNF37A, ZNF382, ZNF383, ZNF384, ZNF385A, ZNF385C, ZNF394, ZNF395, ZNF397, ZNF398, ZNF404, ZNF408, ZNF410, ZNF414, ZNF416, ZNF417, ZNF423, ZNF425,
ZNF426, ZNF428, ZNF429, ZNF430, ZNF431, ZNF432, ZNF436, ZNF438, ZNF44, ZNF440, ZNF441, ZNF443, ZNF444, ZNF446, ZNF449, ZNF45, ZNF451, ZNF460, ZNF461, ZNF473, ZNF48, ZNF484, ZNF487, ZNF490, ZNF491,
ZNF493, ZNF496, ZNF497, ZNF500, ZNF501, ZNF506, ZNF510, ZNF511, ZNF511-PRAP1, ZNF512, ZNF512B, ZNF513, ZNF514, ZNF516, ZNF517, ZNF518A, ZNF519, ZNF521, ZNF524, ZNF525, ZNF526, ZNF527, ZNF529, ZNF530, ZNF532,
ZNF536, ZNF540, ZNF543, ZNF544, ZNF547, ZNF548, ZNF550, ZNF551, ZNF552, ZNF554, ZNF555, ZNF557, ZNF559, ZNF561, ZNF564, ZNF566, ZNF567, ZNF569, ZNF57, ZNF570, ZNF571, ZNF573, ZNF574, ZNF575, ZNF576,
ZNF580, ZNF581, ZNF582, ZNF583, ZNF584, ZNF585B, ZNF586, ZNF587, ZNF587B, ZNF589, ZNF592, ZNF593, ZNF594, ZNF596, ZNF597, ZNF598, ZNF599, ZNF605, ZNF606, ZNF607, ZNF608, ZNF609, ZNF611, ZNF614, ZNF615,
ZNF616, ZNF620, ZNF622, ZNF623, ZNF624, ZNF625, ZNF625-ZNF20, ZNF627, ZNF629, ZNF638, ZNF639, ZNF641, ZNF644, ZNF646, ZNF652, ZNF653, ZNF654, ZNF664, ZNF668, ZNF669, ZNF670, ZNF670-ZNF695, ZNF672, ZNF674, ZNF675,
ZNF678, ZNF680, ZNF684, ZNF687, ZNF688, ZNF691, ZNF692, ZNF696, ZNF697, ZNF699, ZNF7, ZNF700, ZNF703, ZNF706, ZNF707, ZNF708, ZNF709, ZNF71, ZNF710, ZNF717, ZNF718, ZNF721, ZNF724, ZNF736, ZNF737,
ZNF738, ZNF74, ZNF740, ZNF746, ZNF747, ZNF749, ZNF75A, ZNF75D, ZNF76, ZNF763, ZNF764, ZNF765, ZNF77, ZNF770, ZNF771, ZNF773, ZNF774, ZNF775, ZNF776, ZNF777, ZNF778, ZNF782, ZNF784, ZNF785, ZNF786,
ZNF788P, ZNF789, ZNF79, ZNF790, ZNF791, ZNF792, ZNF799, ZNF8, ZNF800, ZNF804A, ZNF805, ZNF808, ZNF81, ZNF813, ZNF814, ZNF816, ZNF821, ZNF823, ZNF827, ZNF830, ZNF836, ZNF837, ZNF839, ZNF84, ZNF841,
ZNF843, ZNF845, ZNF846, ZNF85, ZNF852, ZNF862, ZNF865, ZNF875, ZNF878, ZNF880, ZNF91, ZNF92, ZNF93, ZNFX1, ZNG1A, ZNG1C, ZNG1E, ZNHIT1, ZNHIT2, ZNHIT6, ZNRD2, ZNRF1, ZNRF2, ZNRF3, ZP3,
ZPBP, ZPBP2, ZRANB3, ZRSR2, ZSCAN10, ZSCAN12, ZSCAN16, ZSCAN2, ZSCAN21, ZSCAN22, ZSCAN23, ZSCAN25, ZSCAN29, ZSCAN30, ZSCAN31, ZSCAN32, ZSCAN5A, ZSWIM1, ZSWIM3, ZSWIM4, ZSWIM5, ZSWIM6, ZSWIM7, ZSWIM8, ZSWIM9,
ZW10, ZWILCH, ZWINT, ZXDC, ZYG11A, ZYX, ZZEF1, ZZZ3
